# 20042637-Table2

Organism: Homo sapiens
Source: Harmonizome dataset GeneSigDB Published Gene Signatures
Set type: PubMedID
Association: gene-PubMedID associations by PubMedID of publication reporting gene signature
Measurement: association by data aggregation

Genes (57):
PIEZO1, HMGB2, ZWINT, CLCA4, JMJD1C, S100A14, PDIK1L, ENOSF1, DDX21, SH3BGRL, ASAH1, GPS2, COASY, TP53INP2, CCNA2, TOP2A, BTBD6, IFI44L, FAM50A, SCEL, CCHCR1, TCN1, ITPRID2, FUS, CDKN1B,
CCNB2, GTPBP4, NIBAN1, TNFSF10, DEK, PON2, MSH6, SLC43A3, TMPRSS11D, ETS2, UBE2C, TK1, PRCP, BRI3BP, CXXC1, PCNA, YPEL5, SLC44A1, CCL20, SLC40A1, CAST, TACC3, CENPF, FANCI, CDCA4,
VEGFA, MCM2, IFNGR1, EMC2, TLE1, IL6R, TCF19

Study: PMID:20042637
Link: http://genesigdb.org/genesigdb/signaturedetail.jsp?signatureId=20042637-Table2
